# PITX3 human tf ARCHS4 coexpression

Organism: Homo sapiens
Source: Enrichr library ARCHS4 TFs Coexp
Set type: genes whose expression correlates most with the named gene across public RNA-seq samples
Resource: http://amp.pharm.mssm.edu/archs4

Genes (299):
HHATL, CTD-2200P10.1, GPC2, ASB11, MB, PRKAG3, RFPL3, TMEM38A, SVIL, PFKM, ADARB2, FXYD1, SH3BGR, SHISA4, NNT, LRRC2, SMCO1, LDB3, CCDC140, CKM, EN1, DNAJB5P1, FTH1P20, PHKA1, RALYL,
SLC25A4, SEMA6C, MYL2, NXPE3, STYXL2, RP11-175B9.2, RP11-54C4.2, CICP22, MACROD1, TNNI2, TACC2, HSPB2-C11orf52, GYS1, IL1RAPL2, PGAM2, FBP2, TPM2, SGCG, FHL1, CORO6, AMPD1, OBSCN, CASQ1, ASB12, MLIP,
MTHFD2P7, ZSWIM6, ACTN2, GAP43, GS1-44D20.1, TNNC1, IDI2, USP13, PYGM, SYPL2, TMEM52, RP4-701O16.5, TRIM54, KLHL41, AC009065.1, GPR62, FBXO40, ELOCP2, STAC3, PGBDF, RABGGTB, MUSTN1, FYCO1, RP11-451G4.2, TXLNB,
RPL3L, MYL3, C10orf71, CTXN2, CSRNP3, RPS18P1, RTN2, C3orf62, MYO18B, USE1, ELAVL2, ADSS1, GXYLT1P6, SPEG, CLIC5, KBTBD12, MYOZ1, TMCC3, USP9YP14, LRRC30, HRC, MSS51, TRIM7, PLCZ1, PPP1R1A,
DDIT4L, JAKMIP3, CACNG1, ALPK3, DES, TNNI1, AC005042.2, RYR1, SMYD1, COQ8A, RP1-308E4.1, DEPTOR, BIN1, FCF1, CELF4, STBD1, KLHL38, TUBB3P1, HSP90AB6P, ART3, LRRC14B, NRAP, RP11-701H24.9, RP11-341D18.2, AC006335.11,
APOBEC2, RPL7P3, PROB1, MYLK2, ASB4, PPP1R27, SCN4A, INTS4P1, JPH2, TPTE, SEMA4C, MYL12BP1, NT5C1A, ANKRD20A1, PGM1, EXOC5P1, CKMT2, PEBP4, ACTN3, SMTNL1, MYOM1, MYOM3, PDLIM3, PPP1R3C, YARS2,
RP11-164H5.1, CACNA1S, MYF6, LRP1B, VGLL2, DUSP13B, ADPRHL1, KCNJ12, GLDCP1, UPF3AP2, PERM1, SGCA, COL28A1, SYNPO, NR4A2, LRRC20, TMOD4, RPS20P10, GAMT, NMRK2, AGL, AC254952.1, ACTA1, BFSP1, SYNPO2L,
KCNJ6, DCAF6, RP5-1187M17.10, MYOZ3, CHRNA10, LMOD2, CAND2, DCAF12L2, KBTBD13, ENO3, MAMSTR, POU3F2, RP11-104C4.6, SLN, SMTNL2, SNTA1, CACNB1, MYBPC1, SMPX, MYOT, SLED1, TMEM44, TNRC18P1, RBM24, CES5A,
TNRC18P3, MYL1, RP11-350J20.9, PPDPFL, TCAP, LMO4, SRL, CH17-39B16.2, ASB10, CCDC184, DUSP26, TNNC2, PKIA, PAQR5, PEBP1P2, CTD-2647E9.1, ASB2, TRDN, SNX18P25, RPSAP55, KRT16P1, TCEA3, YWHAEP7, KCNK15, FHL3,
CAV3, PTP4A3, EN2, RPS10P14, PLPP7, SNHG32, CAMK2N1, MEIOSIN, OR10AD1, RP11-159H10.1, CA3, MYL11, SHISA6, RP11-815J4.7, CACNG6, PFKFB1, TRIM63, ANKRD2, TNNT3, ISM1, TNNT1, PBX1, CHRND, KLHL40, DHRS7C,
ART1, CLCN1, CAPN3, MAP1LC3BP1, RTN1, MYOM2, NPM1P32, ABRA, KCNK4, CSRP3, CHRNB3, CH17-140K24.8, COX6A2, PACSIN3, MYPN, MYBPC2, ATP2A1, RP11-766F14.2, YIPF7, CCAR1, PIGFP1, LBX1, MYH7, MYH2, LRRC39,
FITM1, GRK4, HJV, ANKRD23, C12orf57, MYOD1, DUSP29, ING5, RPL7P21, HOMER2P2, JPH1, REEP1, UNC45B, HSPB8, MYADML2, RP3-468K18.7, HSPB6, COX7A1, DNAJB3P, NOP56, RASA4B, S100A1, UCP3, TMEFF2
